# mRNA splicing, via spliceosome

Organism: Danio rerio
Source: ZFIN single-gene phenotypes, by affected structure or process
Aspect: biological process

The joining together of exons from one or more primary transcripts of messenger RNA (mRNA) and the excision of intron sequences, via a spliceosomal mechanism, so that mRNA consisting only of the joined exons is produced.

Genes whose perturbation gives this phenotype (16):
- bud13 (BUD13 homolog): (process efficacy) bud13<ya103/ya103> ZDB-PUB-180704-7
- ddx39ab (DExD-box helicase 39Ab): (process quality) ddx39ab<nju203Gt/nju203Gt> ZDB-PUB-180418-14
- ddx46 (DEAD-box helicase 46): (process quality) ddx46<hi2137Tg/hi2137Tg> ZDB-PUB-120327-7; (decreased occurrence) ddx46<hi2137Tg/hi2137Tg> ZDB-PUB-130605-3
- dhx15 (DEAH-box helicase 15): (process quality) dhx15<hg92/hg92> ZDB-PUB-191108-19; (process quality) dhx15<hg93/hg93> ZDB-PUB-191108-19
- eftud2 (elongation factor Tu GTP binding domain containing 2): (decreased occurrence) eftud2<fn10a/fn10a> (TL) ZDB-PUB-161203-16
- ik (IK cytokine): (disrupted) ik<zf3518/zf3518> ZDB-PUB-210402-1
- ints11 (integrator complex subunit 11): (disrupted) WT + MO2-ints11 ZDB-PUB-090720-1
- ints5 (integrator complex subunit 5): (disrupted) WT + MO1-ints5 + MO2-ints5 ZDB-PUB-090720-1
- prpf8 (pre-mRNA processing factor 8): (disrupted) prpf8<gl1/gl1> ZDB-PUB-130708-8
- rbmx2 (RNA binding motif protein X-linked 2): (process efficacy) rbmx2<ya102/ya102> ZDB-PUB-180704-7
- rnpc3 (RNA-binding region (RNP1, RRM) containing 3): (process quality) rnpc3<s846/s846> ZDB-PUB-140429-11
- sfpq (splicing factor proline/glutamine-rich): (process quality) sfpq<kg41/kg41>; knu3Tg ZDB-PUB-221123-8
- smn1 (survival of motor neuron 1, telomeric): (decreased process quality) WT + MO1-smn1 ZDB-PUB-131218-30
- snip1 (Smad nuclear interacting protein): (process efficacy) snip1<ya104/ya104> ZDB-PUB-180704-7
- snrnp200 (small nuclear ribonucleoprotein 200 (U5)): (process quality) WT + MO1-snrnp200 ZDB-PUB-150703-2
- upf1 (UPF1 RNA helicase and ATPase): (decreased occurrence) TL + MO1-upf1 ZDB-PUB-161203-16

Further genes annotated to more specific terms (6):
- coil (coilin p80)
- rpl22l1 (ribosomal protein L22-like 1)
- tp53 (tumor protein p53)
- sart3 (spliceosome associated factor 3, U4/U6 recycling protein)
- snrpc (small nuclear ribonucleoprotein polypeptide C)
- bcas2 (BCAS2 pre-mRNA processing factor)

Identifier: GO:0000398
Synonyms: nuclear mRNA splicing, via spliceosome
Parent terms: is a RNA splicing, via transesterification reactions with bulged adenosine as nucleophile; is a mRNA processing
Child terms with annotated genes: spliceosomal complex assembly (4); alternative mRNA splicing, via spliceosome (4); spliceosomal snRNP assembly (3); mRNA cis splicing, via spliceosome (2)
